GO term: positive regulation of intracellular protein transport
Species: Xenopus laevis
Database: Gene Ontology annotations
Description: Any process that activates or increases the frequency, rate or extent of the directed movement of proteins within cells.
Identifier: GO:0090316
Parent terms: is a positive regulation of intracellular transport; is a regulation of intracellular protein transport; is a positive regulation of protein transport
Regulates: positively regulates intracellular protein transport
Child terms with annotated genes: positive regulation of protein import into nucleus (4); positive regulation of protein export from nucleus (1)
Aspect: biological process
Evidence codes: ISS sequence or structural similarity

Genes annotated directly: acts upstream of or within, ISS (4):
dctn1.L, oaz1.S, pcm1.L, tpr.S

Further genes annotated to more specific terms (3):
pik3r1.S, zic1.S, zpr1.L
